Phenotype GeneRIF
Organism: Danio rerio
Source: FishEnrichr
Each entry lists genes linked to the term through PubMed papers that mention both.

qkia, ttn.2, tpm3, mybpc2b, smyd1b, stac3 (skeletal muscle contraction)
qkia, smyd1a, cyp26b1, tpm3, hspb7, dyrk2, tpcn2 (skeletal muscle fiber development)
nfixa, 192346, en1a, ddx27, meox1, sox6, pax7a, pax7b (skeletal muscle myoblast)
asb11, pax7a, pax7b (skeletal muscle satellite cell proliferation)
panx3, gpc4, en1a, ahr2, cyp26b1, smyd5, smad4a (skeletal system morphogenesis)
ppfia1, shha, pdgfra, ptpa, kif7, smo (smoothened signaling pathway)
atp1a1a.5, atp6v1ab, gcm2, fxyd3, atp1a1a.2, atp1a1a.1 (sodium:potassium-exchanging ATPase activity)
en1a, pou5f3, fli1, lef1, spaw, klf8 (somite 1)
192346, tbx16, brd2a, aqp8a.1, slc7a6os (somite 10)
dre-mir-20a, tbx16, qkia, vsx1, tpm3, aqp8a.1, ubr3 (somite 12)
chrd, dkk1b, brd2a, vegfaa, dcaf7, etsrp, dyrk2, vox (somite 2)
fktn, 192346, fgf3, notch1a, tac1, fkrp, notch3, notch1b (somite 20)
tbx16, emx3, ncln, nomo, flcn (somite 23)
tbx16, eef2, emx3, vat1, tshz1, cyp26c1 (somite 25)
unc45b, cdh2, fzd7b, lgals2a, otol1a, otomp, plod1a, cert1a (somite 26)
scube3, en1a, loxa, myo18ab, myo18aa (somite 27)
cdx1b, her1, lgals2a, egfl6, aqp8a.1, slc7a6os, myf5, her7 (somite 28)
her1, pou5f3, qkia, tpm3, hes6, egfl6, her7 (somite 3)
crebbp, gatm, nr2f1a, bmp2b, pcgf1, satb2, gamt (somite 30)
en1a, cdh2, pou5f3, gpx4a, gpx4b, plk4 (somite 4)
tbx16, shha, nr2f1a, pax7a, rbm24a, rbm24b, pax7b (somite 9)
192346, tbx16, mib1, dyrk2, pnrc2 (somitogenesis)
dnd1, dmrt1, igf3, bdnf, nanog, amh (spermatogonium)
mir155, s1pr2, elovl7b, gba1, cers2b, s1pr1 (sphingolipid metabolic process)
appb, dpysl3, dpysl2b, dyrk2, appa, cdk5 (spinal cord neural rod)
kif11, smad3b, rtn4a, prdm12b, map1b, smad3a, rtn4b (spinal cord neural tube)
dla, dld, shha, tcf3a, nkx2.2a, cdkn1ca, fbxw7, notch1a (spinal cord oligodendrocyte cell fate specification)
pth4, en1a, tgfb1a, tnfa, traf2a (spinal nerve)
stil, plk1, tp53, aurka, bmb, nusap1, cetn4 (spindle assembly)
stil, efnb2a, tp53, aurka, epha4a (spindle organization)
tlr8, tlr7, gsk3ba, rag1, tlr2, tlr3, tlr1 (spleen)
nanos3, ctnnb1, tal1, nanos1, msgn1, mnx1, tbx20, tbx16 (stem cell population maintenance)
tbx5a, vegfaa, zbtb16a, dusp6, ddx27, wwtr1 (striated muscle cell development)
qkia, tpm3, ppp2r3a, tbx20, nrg1, stac3 (striated muscle contraction)
dcc, robo2, ntn5, slit2, slit3 (supraoptic commissure)
cdo1, dcc, robo2, ntn5, slit2, slit3 (supraoptic tract)
cyp1a, ahr2, elovl7b, dio2, cd36 (swim bladder formation)
cyp1a, ahr2, elovl7b, dio3b, dio1, dio2 (swim bladder inflation)
hdac1, mycn, nf1a, rab1ab, phox2bb, nr3c1, nf1b, kcnn1b (sympathetic nervous system)
hdac1, ret, sema6d, phox2bb, sema6cb, kcnn1b, scn8aa, gdnfa (sympathetic nervous system development)
